Set: NCI-H716
Species: Homo sapiens
Database: Enrichr library DepMap WG CRISPR Screens Broad CellLines 2019
Set type: genes whose CRISPR knockout reduces the fitness of a cancer cell line
Resource: https://depmap.org/

Genes (318):
CAMLG NCOA5 ICMT COX18 NPIPA5 FASTKD4 OSBP KCNA10 KIF18B CAB39 TRIT1 WDR54 SHOC2 MON2 RNH1 DNMT1 EMC2 PRKAA2 KBTBD2 ATP2B1 GSTM3 DNAJB12 UBE2J2 FZR1 ATOH1
AKT1 MICOS13 SLC22A17 SPDYE1 MRM2 ARID3A MTRNR2L6 ARF1 DET1 HTRA2 SEPHS1 PLEKHM2 MARCHF9 TIMMDC1 MRPS2 WARS2 CTAGE9 KMT2B DUSP4 DNAJB11 TULP1 TRNP1 FLVCR1 COP1 PRAMEF5
BRD8 VPS52 ATP5PB CIT SYT15 PA2G4 DERL1 RAB23 PTMA IDH3A LDB1 RPS10 MIB1 GATAD2A ACSL3 ZNF629 SNRPB2 UQCR10 PPP1R3E GOLGA6L6 ASH1L BIRC6 PNISR RC3H1 TREML2
GABRD YWHAZ SGCE NDUFB3 DARS2 ABT1 ZACN UXS1 SERF2 NDUFS3 TBP DPPA5 CLPX KRTAP4-7 COX11 DDX19B MOK NDUFS8 GART RFK MEAF6 EFR3A DPPA2 COX4I1 GNAQ
MED15 BTAF1 PAICS PEX1 F3 EP300 TAF1A NDUFV2 OTX1 RRAGA TRIM49C MTSS1 RTKN PFAS NANOG IRX3 CYFIP1 TAF5L DCAF15 SLC20A1 PIGH SP2 H2BC3 COA6 ELMOD3
RREB1 MRPL48 OR2A4 MRPL37 COIL FIS1 MYT1L TADA1 BCL2L2 SHLD1 MDC1 MRPL51 MRPL47 CUL7 FPGS DPY30 COX10 DERL2 MT2A LRRC75A TMEM161B HSPA8 H4C12 RBSN MTRNR2L1
RPUSD4 SH3GL1 PSENEN KCND3 MRPL44 NDUFA9 PPME1 NIPBL PIGS LAMTOR1 CCDC107 EED TRMT10C VPS45 GGT1 KRAS H3-5 BRD2 SACK1E TLK2 DCAF6 COX6A1 PAPOLA ASH2L ARRDC3
CLCC1 PPP2R2A COA5 PCED1B SMARCA4 EIF3J LRP2 RPUSD3 LRRC57 FECH MRPL46 CCDC78 TSC22D2 WSB2 KIF20A ASPM SREBF1 DNAJB6 ADSS2 MZF1 GPAT2 ARPC2 KRTAP15-1 ATP5MG CIAO2A
RBM33 MCTP1 ATP5PO TMEM121 COQ5 TAF13 TMEM64 MRPS28 HLA-E CFB CLPB HS6ST1 NDUFC2 OGFR NAMPT SCARB1 TADA2B ATXN7L3 SYVN1 FMO1 MRPL58 PITRM1 ALAS1 COA3 CEP97
APC H1-4 RARRES2 C19orf25 AHCYL1 CHKA TPM3 UBE2C ATP1B3 NDUFS1 SPICE1 DFFB MRPL22 MED27 OVOL2 MBNL1 PYCR1 CEP295 MRPL1 FEM1A COX6B1 CEP135 FABP5 OR8A1 VPS54
ANKRD31 BTF3 RBM5 OR2A1 CCNC TUBD1 ATP5F1A PIK3CA ANKRD11 STRN3 RAB10 PDCD6IP MARCHF6 SLC4A7 MRPL23 TAF6L OR10C1 SYNCRIP ODAD1 SPAG5 ATP2B4 TMEM167A OPA1 PEF1 CEP55
SLC4A5 ATIC H2BC18 IPPK VTI1B CDK4 ATP5PF NDUFA10 IRS2 SUPT20H SMUG1 SMG8 UBE3D LCMT1 SLC2A1 MSRB1 NR0B2 CAND1 H2BC15 FOXM1 NOA1 CYP4F11 NMNAT1 HIGD2A NBPF15
NDUFB2 KRTAP9-2 H2BC10 SIVA1 MZT2A SLC3A2 CDC42SE1 EGLN2 PARN HOXD11 KRT32 NDUFB5 SET GATC SLC16A5 NXT1 WBP1L TSSK4
